Tragulus javanicus: curated Gene Ontology annotations
Source: UniProt-GOA
Evidence codes: ISS sequence or structural similarity

chromosome (cellular component, GO:0005694)
- CFDP1 (Heterochromatin-stabilizing protein CFDP1): located in, ISS

mitochondrial inner membrane (cellular component, GO:0005743)
- MT-CYB (Cytochrome b): located in, ISS

nucleus (cellular component, GO:0005634)
- CFDP1: located in, ISS
